positive regulation of NK T cell activation
Danio rerio, Gene Ontology annotations

Any process that activates or increases the frequency, rate or extent of natural killer T cell activation.

Identifier: GO:0051135
Synonyms: positive regulation of natural killer T cell activation; positive regulation of natural T cell activation; positive regulation of NK T lymphocyte activation; positive regulation of NK T-cell activation; positive regulation of NK T-lymphocyte activation; positive regulation of NKT cell activation
Parent terms: is a positive regulation of alpha-beta T cell activation; is a regulation of NK T cell activation
Regulates: positively regulates NK T cell activation
Aspect: biological process
Evidence codes: IEA electronic annotation

Genes annotated directly (1):
- hspa4l (heat shock protein family A (Hsp70) member 4 like): involved in, IEA
